microRNA set: phytanate-CoA ligase activity (GO:0050197)
Species: Rattus norvegicus
Database: miEAA, GO Annotations indirect mature

microRNAs (1):
rno-miR-34a-5p
